MAPKAPK3 (MAPK activated protein kinase 3)
Homo sapiens, KEA3, PhosphoSitePlus 2021 library

Content: substrates from PhosphoSitePlus

Substrates (2):
- BECN1 (beclin 1)
- TAB3 (TGF-beta activated kinase 1 (MAP3K7) binding protein 3)
